MP:0011998 decreased embryonic cilium length
Mus musculus, Enrichr library MGI Mammalian Phenotype 2017

Set type: genes associated with a phenotype

Genes (9):
- Ift122 (intraflagellar transport 122)
- Mks1 (MKS transition zone complex subunit 1)
- Mbd4 (methyl-CpG binding domain protein 4)
- Noto (notochord homeobox)
- Intu (inturned planar cell polarity protein)
- Dynll1 (dynein light chain LC8-type 1)
- Ift38 (intraflagellar transport 38)
- Dync2li1 (dynein cytoplasmic 2 light intermediate chain 1)
- Atmin (ATM interactor)
